# Vps55/Vps68 complex

Organism: Sus scrofa
Source: Gene Ontology annotations
Aspect: cellular component
Evidence codes: IBA biological aspect of ancestor

A membrane-associated protein complex that is required for a late stage of endosomal transport. In budding yeast, this complex consists of Vps55p and Vps68p proteins.

Genes annotated directly (3):
- LEPROTL1 (leptin receptor overlapping transcript like 1): part of, IBA
- TMEM50A (transmembrane protein 50A): part of, IBA
- TMEM50B (transmembrane protein 50B): part of, IBA

Identifier: GO:0034424
Parent terms: is a membrane protein complex; part of endosome membrane
